Organism: Mus musculus
Source: Gene Ontology annotations
Aspect: biological process
Evidence codes: IBA biological aspect of ancestor; IEA electronic annotation; ISO sequence orthology; TAS traceable author statement

Genes annotated directly (5):
- Terf1 (telomeric repeat binding factor 1): involved in, IEA; ISO
- Rtel1 (regulator of telomere elongation helicase 1): involved in, TAS PMID:22579284
- Slx4 (SLX4 structure-specific endonuclease subunit): involved in, IEA; ISO
- Terf2 (telomeric repeat binding factor 2): involved in, IBA; IEA; ISO
- Wrn (Werner syndrome RecQ like helicase): involved in, IEA; ISO

Genes annotated directly: involved in, ISO (4):
Recql4, Pot1b, Blm, Pot1a

GO term: telomeric D-loop disassembly
A telomere loop disassembly process that results in the disassembly of telomeric D-loops. A telomeric D-loop is a three-stranded DNA displacement loop that forms at the site where the telomeric 3' single-stranded DNA overhang (formed of the repeat sequence TTAGGG in mammals) is tucked back inside the double-stranded component of telomeric DNA molecule, thus forming a t-loop or telomeric-loop and protecting the chromosome terminus.
Identifier: GO:0061820
Parent terms: is a telomeric loop disassembly
